Relations of Homo sapiens UBASH3A in MSigDB transcription factor motif sets, through Pathway Commons

UBASH3A has its expression controlled by FOXA1.